Organism: Aspergillus nidulans FGSC A4
Source: Gene Ontology annotations
Aspect: molecular function
Evidence codes: IBA biological aspect of ancestor; IEA electronic annotation

Genes annotated directly (5):
- ANIA_10757: enables, IBA
- ANIA_02491: contributes to, IBA
- ANIA_07994: contributes to, IBA
- ANIA_02739: enables, IEA
- ANIA_05514: enables, IEA

Genes annotated directly: enables, IBA; IEA (6):
- ANIA_02087 (protein musN)
- ANIA_03797
- ANIA_04432
- ANIA_05092 (uncharacterized protein)
- ANIA_08201
- mph1

Genes annotated directly: contributes to, IEA (5):
ANIA_00228 ANIA_05992 ANIA_06070 rvb1 rvb2

GO term: 3'-5' DNA helicase activity
Unwinding a DNA helix in the direction 5' to 3', driven by ATP hydrolysis.
Identifier: GO:0043138
Synonyms: 3' to 5' DNA helicase activity; ATP-dependent 3' to 5' DNA helicase activity; ATP-dependent 3'-5' DNA helicase activity
Parent terms: is a DNA helicase activity
Child terms with annotated genes: single-stranded 3'-5' DNA helicase activity (3)
